# BasR iModulon

Organism: Escherichia coli K-12 MG1655
Source: iModulonDB, dataset precise815
Method: independent component analysis of an RNA expression compendium
Expression variance explained: 0.14%

Member genes:
- kdpE (b0694): DNA-binding transcriptional activator KdpE [Transcription]
- dmlA (b1800): D-malate/3-isopropylmalate dehydrogenase (decarboxylating) [Energy production and conversion]
- yodB (b1974): putative cytochrome [Energy production and conversion]
- ugd (b2028): UDP-glucose 6-dehydrogenase [Cell wall/membrane/envelope biogenesis]
- ais (b2252): putative lipopolysaccharide core heptose(II)-phosphate phosphatase [Cell wall/membrane/envelope biogenesis]
- arnB (b2253): UDP-4-amino-4-deoxy-L-arabinose aminotransferase [Cell wall/membrane/envelope biogenesis]
- arnC (b2254): undecaprenyl-phosphate 4-deoxy-4-formamido-L-arabinose transferase [Lipid transport and metabolism]
- arnA (b2255): fused UDP-4-amino-4-deoxy-L-arabinose formyltransferase/UDP-glucuronate dehydrogenase [Lipid transport and metabolism]
- arnD (b2256): putative 4-deoxy-4-formamido-L-arabinose-phosphoundecaprenol deformylase ArnD [Carbohydrate transport and metabolism]
- arnT (b2257): lipid IVA 4-amino-4-deoxy-L-arabinosyltransferase [Lipid transport and metabolism]
- arnE (b4544): undecaprenyl-phosphate-alpha-L-Ara4N flippase - ArnE subunit [Inorganic ion transport and metabolism]
- yrbL (b3207): protein kinase-like domain-containing protein YrbL [Transcription]
- zntA (b3469): Zn(2(+))/Cd(2(+))/Pb(2(+)) exporting P-type ATPase [Inorganic ion transport and metabolism]
- waaH (b3615): UDP-glucuronate:LPS(HepIII) glycosyltransferase [Function unknown]
- eptC (b3955): phosphoethanolamine transferase EptC [Function unknown]
- eptA (b4114): phosphoethanolamine transferase EptA [Function unknown]

Regulator: BasR
Category: Metal Homeostasis
Overlap with the known regulon: precision 56%, recall 41%
